# receptor metabolic process

Organism: Homo sapiens
Source: Harmonizome dataset GO Biological Process Annotations 2025
Set type: biological process
Association: gene-biological process associations from curated gene annotations
Measurement: association by literature curation

The chemical reactions and pathways involving a receptor molecule, a macromolecule that undergoes combination with a hormone, neurotransmitter, drug or intracellular messenger to initiate a change in cell function. (Gene Ontology, GO_0043112)

Genes (23):
- SNX25 (sorting nexin 25)
- LGMN (legumain)
- KIF16B (kinesin family member 16B)
- SMURF1 (SMAD specific E3 ubiquitin protein ligase 1)
- EHD3 (EH domain containing 3)
- BECN1 (beclin 1)
- SH3GLB1 (SH3 domain containing GRB2 like, endophilin B1)
- PLEKHA3 (pleckstrin homology domain containing A3)
- PHETA2 (PH domain containing endocytic trafficking adaptor 2)
- MVB12A (multivesicular body subunit 12A)
- SNX16 (sorting nexin 16)
- REP15 (RAB15 effector protein)
- PHETA1 (PH domain containing endocytic trafficking adaptor 1)
- NSG1 (neuronal vesicle trafficking associated 1)
- NEDD4L (NEDD4 like E3 ubiquitin protein ligase)
- RAB43 (RAB43, member RAS oncogene family)
- ARFGEF2 (ARF guanine nucleotide exchange factor 2)
- LMTK2 (lemur tail kinase 2)
- UVRAG (UV radiation resistance associated)
- PIK3R4 (phosphoinositide-3-kinase regulatory subunit 4)
- PLEKHJ1 (pleckstrin homology domain containing J1)
- NEDD4 (NEDD4 E3 ubiquitin protein ligase)
- TGFB1 (transforming growth factor beta 1)

Link: http://amigo.geneontology.org/amigo/term/GO:0043112
